# MP_INCREASED_ANGIOGENESIS

Organism: Mus musculus
Source: MSigDB 2026.2.Mm, Mammalian Phenotype Ontology

enhanced process of blood vessel formation and the subsequent remodeling process; does not refer to the initial establishment of the vascular network

Members (28):
- Arhgap18 (Rho GTPase activating protein 18)
- Med1 (mediator complex subunit 1)
- Robo4 (roundabout guidance receptor 4)
- Mmp9 (matrix metallopeptidase 9)
- Adamts12 (ADAM metallopeptidase with thrombospondin type 1 motif 12)
- Plxnd1 (plexin D1)
- S1pr2 (sphingosine-1-phosphate receptor 2)
- Cd82 (CD82 antigen)
- Vash1 (vasohibin 1)
- Parva (parvin, alpha)
- Fkbpl (FK506 binding protein-like)
- Ano5 (anoctamin 5)
- Dstn (destrin)
- Ppm1a (protein phosphatase 1A, magnesium dependent, alpha isoform)
- Hpse (heparanase)
- Stard13 (StAR related lipid transfer domain containing 13)
- Agtr2 (angiotensin II receptor, type 2)
- Serpinf1 (serine (or cysteine) peptidase inhibitor, clade F, member 1)
- Serpine1 (serine (or cysteine) peptidase inhibitor, clade E, member 1)
- Flt1 (FMS-like tyrosine kinase 1)
- Crhr2 (corticotropin releasing hormone receptor 2)
- Trp53 (transformation related protein 53)
- Mb (myoglobin)
- A4gnt (alpha-1,4-N-acetylglucosaminyltransferase)
- Naxe (NAD(P)HX epimerase)
- Itgb3 (integrin beta 3)
- Vhl (von Hippel-Lindau tumor suppressor)
- Rora (RAR-related orphan receptor alpha)

Exact source: MP:0005601
